# regulation of germinal center formation

Organism: Macaca mulatta
Source: Gene Ontology annotations
Aspect: biological process
Evidence codes: IEA electronic annotation

Any process that modulates the frequency, rate, or extent of germinal center formation.

Genes annotated directly (2):
- RC3H1 (ring finger and CCCH-type domains 1): involved in, IEA
- TNFAIP3 (TNF alpha induced protein 3): involved in, IEA

Further genes annotated to more specific terms (1):
- FOXJ1 (forkhead box J1)

Identifier: GO:0002634
Parent terms: is a regulation of adaptive immune response based on somatic recombination of immune receptors built from immunoglobulin superfamily domains; is a regulation of anatomical structure morphogenesis
Regulates: regulates germinal center formation
Child terms with annotated genes: negative regulation of germinal center formation (2)
